YY2 human tf ARCHS4 coexpression
Homo sapiens, Enrichr library ARCHS4 TFs Coexp

Set type: genes whose expression correlates most with the named gene across public RNA-seq samples
Resource: http://amp.pharm.mssm.edu/archs4

Genes (299):
AC069368.3, AC090453.1, AC104057.1, ACBD3, ACVR1, AK4P3, AKTIP, AMY1B, ANHX, ANKRD20A4P, ANXA7, AP3B2, ARFGEF3, ARHGAP20, ATF7IP, ATMIN, ATP5PDP4, ATXN1L, B3GAT2, B4GALT6, BCLAF1, BEND4, BPIFA2, BRAP, BRPF3,
BTF3P10, BTF3P11, C8orf34, C9orf43, CAPN7, CASD1, CBR4, CCDC172, CCNB3, CCT8, CD1D, CD2AP, CDK2AP2P2, CDKN2AIP, CDYL2, CEP104, CEP126, CEP68, CERT1, CICP24, CMAS, CNOT8, CSE1L, CSNK1A1P1, CT45A6,
CTA-85E5.6, CTC-471J1.10, CTD-2228K2.2, CTD-2290C23.1, CTD-2545M3.6, CTD-3138B18.4, CUL2, DACT2, DAZL, DCAF12L1, DCAF4L2, DCLRE1CP1, DDX4, DDX43, DDX53, DEFB109A, DERL1, DNAAF8, DNAJC16, DNAJC25, DNAJC5G, DND1, DPH2, DPP8, DPPA2,
DYRK1A, E2F6, EHMT1, EID1, EIF2S3B, EIF3E, EIPR1, ELAPOR1, ELK3, EML5, EPB41L5, ERICH5, ESX1, FAM86GP, FAM90A2P, FKBP6, FOXL2, FOXR1, GCNT2, GGNBP1, GLIS1, GNA13, GPBP1L1, GPR156, GPR18,
GPR82, GRPEL2, GTF2IRD1, GYG1, HDAC8, HDGFL1, HECTD1, HENMT1, HERC5, HLTF, HMX1, HS3ST6, HYAL2, IGIP, IGSF5, IL18, INCA1, INTS12, INTS13, KDM1A, KDM5D, KIFBP, KLF11, KRASP1, KRT89P,
LA16C-306E5.1, LARP1B, LLPHP2, LNX2, LPCAT2, LRIF1, LRRC38, LUZP4, MAEL, MAGEB2, MAPDA, MARCHF8, MBD3L3, MBOAT2, METTL18, MINDY4, MMAA, MRS2, N4BP2, NAA11, NAA15, NAA20, NAA30, NAB1, NAP1L1,
NAP1L1P3, NBN, NFE2L3P1, NIPSNAP3B, NOC2LP2, NPC1L1, NPIPB1P, NPM1P13, NUP35, OR4N2, OR8G5, OSGIN2, OXSR1, PABPC1P2, PAPOLA, PASD1, PHF3, PIGV, PITPNA, PIWIL2, PIWIL4, POLB, POPDC3, PPIAP33, PPID,
PPP1R21, PRKCZ, PRKRA, PRMT9, PRSS45P, PSMA2P1, PSMA8, PSMG2, PTPN12, PTPN20, RAE1, RAP1GDS1, RB1CC1, RBAK, RBM27, RBM46, RBMXP1, RBMY1A1, RFXAP, RGPD4, RGPD6, RGS7, RHBDL2, RHOXF1, RIOX2,
RLIG1, RNF17, RP11-1137G4.4, RP11-114M5.3, RP11-115M14.1, RP11-1259L22.2, RP11-176H8.3, RP11-214N16.2, RP11-219G10.1, RP11-220I1.4, RP11-24B13.2, RP11-286H14.4, RP11-347H15.5, RP11-404P21.8, RP11-453E17.4, RP11-548N1.1, RP11-564D11.3, RP11-577N1.2, RP11-777B9.4, RP11-797H7.1, RP11-815J4.6, RP11-956A19.1, RP4-597J3.1, RPL12P17, RPL18P11,
RPL23AP25, RPS2P52, RPS3AP30, SAGE1, SAMD11, SELENOF, SGCZ, SLC16A7, SLC25A31, SLC29A3, SLC30A6, SLC41A3, SLMAP, SMC3, SNX18P8, SOHLH1, SOS2, SPATS2, SPESP1, STAU1, STK31, STK39, STPG1, SUZ12, SYNGR4,
TAF4B, TAS2R50, TATDN2P1, TDRD6, TDRD9, TESK1, TEX12, TEX15, TEX46, TFDP3, TIAM2, TIMMDC1, TKTL1, TMED8, TMEM123, TMEM135, TMEM37, TMEM87A, TMEM87B, TMTC4, TPT1P5, TRA2B, TRAK2, TRPM7, TSG101,
TSNAX, TSPY2, TSPYL6, TTLL1, TTLL13, TVP23BP1, TXNRD3, UBR2, UTP18, VN1R87P, VN2R19P, WDR87, WSB2, YWHAEP1, ZBTB26, ZCCHC4, ZFR, ZNF100, ZNF257, ZNF35, ZNF473, ZNF596, ZNF85, ZSWIM2
